Relations of Homo sapiens CRYBA1 in MSigDB transcription factor motif sets, through Pathway Commons

CRYBA1 has its expression controlled by FOXO4.